MP:0008533 abnormal anterior visceral endoderm morphology
Mus musculus, Enrichr library MGI Mammalian Phenotype 2017

Set type: genes associated with a phenotype

Genes (11):
Pofut2, Plpp3, Gdf3, Flrt3, Cnbp, Apc, Pou2f1, Trim33, Hhex, Qki, Zic3
